Lansoprazole Action Pathway
Rattus norvegicus, PathWhiz, Enrichment Map gene sets

Identifier: PW000317
Note: members projected from human orthologs

Genes (9):
Atp4a, Atp4b, Ca1, Cckbr, Chrm3, Clic2, Gast, Sst, Sstr4
